# BEN

Organism: Homo sapiens
Source: Harmonizome dataset CCLE Cell Line Gene Mutation Profiles
Set type: cell line
Association: gene-cell line associations by mutation of gene in cell line
Measurement: gene mutation by hybrid capture sequencing

Human lung carcinoma; established from the supraclavicular tumor cells-containing lymph node of a 71-year-old man with poorly differentiated carcinoma of the lung. (BRENDA Tissue and Enzyme Source Ontology, BTO_0000253)

Genes (91):
ADAM17, ADAM32, ADGRG4, AKAP12, ALPK1, ALPK3, ARHGEF7, ASTN1, BCL9, BCR, BIRC2, BRDT, CACNB2, CCN3, CDC7, CDKL1, CEP43, CHD8, CLP1, CLPTM1L, CLTCL1, CNTN6, CNTRL, CSNK2A1, CTSV,
CXCL12, CYFIP1, CYP1A2, EPHA6, ETV1, FMN2, GPC3, GRIA3, GUCY2C, HDLBP, HIPK1, ILK, INHBA, ISG15, ITGA5, ITPR2, JAG1, LATS2, LRP1B, MAML2, MAML3, MAP3K1, MAP3K13, MAP3K14, MAP3K20,
MARK4, MECOM, MSH3, MTCP1, MYO3A, NCAM1, NCOA3, NEK3, NF2, NOTCH4, NR1H2, NUP210, PAPPA, PDE4DIP, PDGFRA, PIK3C2G, PIK3CA, PLPP5, PTPN1, RCBTB2, RECQL4, RPS6KA6, SGK2, SLC14A1, SLC45A3,
SP140, SRC, STK31, SULF2, TCL6, TNFRSF4, TP53, TRIM42, TRPM7, TRPS1, TTN, VEGFC, VPS13B, VRK3, WRN, ZNF521
